itp
Homo sapiens, Harmonizome dataset GeneRIF Biological Term Annotations

Set type: biological term
Association: gene-biological term associations from literature-supported statements describing functions of genes
Measurement: association by literature curation

Genes (49):
- CTLA4 (cytotoxic T-lymphocyte associated protein 4)
- ITGB1 (integrin subunit beta 1)
- FCGR1A (Fc gamma receptor Ia)
- KIR2DS2 (killer cell immunoglobulin like receptor, two Ig domains and short cytoplasmic tail 2)
- CD40LG (CD40 ligand)
- IFNG (interferon gamma)
- IL6 (interleukin 6)
- NMNAT3 (nicotinamide nucleotide adenylyltransferase 3)
- TGFB1 (transforming growth factor beta 1)
- ITGA4 (integrin subunit alpha 4)
- TLR4 (toll like receptor 4)
- FKBP5 (FKBP prolyl isomerase 5)
- KIR2DL2 (killer cell immunoglobulin like receptor, two Ig domains and long cytoplasmic tail 2)
- IL1B (interleukin 1 beta)
- ABCB1 (ATP binding cassette subfamily B member 1)
- LEP (leptin)
- IL23R (interleukin 23 receptor)
- CP (ceruloplasmin)
- IL1RN (interleukin 1 receptor antagonist)
- ITGB3 (integrin subunit beta 3)
- MIR146A (microRNA 146a)
- IL27 (interleukin 27)
- DNMT3B (DNA methyltransferase 3 beta)
- TNF (tumor necrosis factor)
- IL13 (interleukin 13)
- CXCL12 (C-X-C motif chemokine ligand 12)
- IL17F (interleukin 17F)
- HES1 (hes family bHLH transcription factor 1)
- IL17A (interleukin 17A)
- TLR7 (toll like receptor 7)
- HLA-DRB1 (major histocompatibility complex, class II, DR beta 1)
- TUBB (tubulin beta class I)
- IL18 (interleukin 18)
- FOXP3 (forkhead box P3)
- HAVCR2 (hepatitis A virus cellular receptor 2)
- THPO (thrombopoietin)
- CXCR4 (C-X-C motif chemokine receptor 4)
- TNFSF13B (TNF superfamily member 13b)
- IL10 (interleukin 10)
- MIR130A (microRNA 130a)
- ITGA2B (integrin subunit alpha 2b)
- VNN1 (vanin 1)
- IL4 (interleukin 4)
- PPARG (peroxisome proliferator activated receptor gamma)
- CX3CR1 (C-X3-C motif chemokine receptor 1)
- PTPN22 (protein tyrosine phosphatase non-receptor type 22)
- PRF1 (perforin 1)
- FCGR2B (Fc gamma receptor IIb)
- CD47 (CD47 molecule)
